GO term: response to environmental enrichment
Species: Mus musculus
Database: Gene Ontology annotations
Description: Any process that results in a change in state or activity of an organism (in terms of movement, secretion, enzyme production, gene expression, etc.) as a result of the provision of a combination of complex inanimate and social stimulations in the organism's housing environment.
Identifier: GO:0090648
Parent terms: is a response to external stimulus
Aspect: biological process
Evidence codes: IMP mutant phenotype; ISO sequence orthology

Genes annotated directly (4):
- Alk (anaplastic lymphoma kinase): acts upstream of or within, IMP PMID:17487225
- Ar (androgen receptor): involved in, ISO
- Atp1a3 (ATPase, Na+/K+ transporting, alpha 3 polypeptide): acts upstream of or within, IMP PMID:26501181
- Vps13a (vacuolar protein sorting 13A): acts upstream of or within, IMP PMID:26921443
